Organism: Drosophila melanogaster
Source: TFLink, small-scale evidence

Targets (1):
- Fbp1 (Fat body protein 1): electrophoretic mobility shift assay [REDfly]; PMID 20965965, 8293980

Transcription factor: Dhpr (Dihydropteridine reductase)
